Organism: Homo sapiens
Source: Alliance of Genome Resources disease annotations
Evidence codes: IAGP association of genotype and phenotype; IEA electronic annotation; IEP expression pattern

Associated genes (5):
- GLI1 (GLI family zinc finger 1): marker, IEP PMID:15308259
- PTCH1 (patched 1): implicated, IAGP PMID:12925203; IAGP PMID:19557015; IAGP PMID:21514272 | marker, IEP PMID:15308259 | implicated via orthology, IEA based on Ptch1 (Mmu)
- SHH (sonic hedgehog signaling molecule): implicated via orthology, IEA based on Shh (Mmu)
- SMO (smoothened, frizzled class receptor): marker, IEP PMID:15308259
- SUFU (SUFU negative regulator of hedgehog signaling): implicated via orthology, IEA based on Sufu (Mmu)

Disease: nevoid basal cell carcinoma syndrome
A syndrome characterized by multiple early-onset basal cell carcinoma, multiple jaw keratocysts and skeletal abnormalities.
Identifier: DOID:2512
Synonyms: basal cell nevus syndrome; BCNS; fifth phacomatoses; fifth phacomatosis; Gorlin-Goltz syndrome; Gorlin syndrome
Parent terms: is a bone development disease; is a syndrome; is a Odontogenic Cysts; is a Multiple Abnormalities; is a Multiple Basal Cell Carcinoma
Child terms with annotated genes: nevoid basal cell carcinoma syndrome 1 (1); nevoid basal cell carcinoma syndrome 2 (1)
